rectifier
Homo sapiens, Harmonizome dataset GeneRIF Biological Term Annotations

Set type: biological term
Association: gene-biological term associations from literature-supported statements describing functions of genes
Measurement: association by literature curation

Genes (12):
HTR2A, KCNA2, KCNE1, KCNH2, KCNJ11, KCNJ12, KCNJ18, KCNJ2, KCNJ3, KCNJ4, KCNJ6, KCNQ1
